decreased homocitrate synthase inhibition by L-lysine
Schizosaccharomyces pombe, PomBase single-locus phenotype annotations

A molecular function phenotype in which the observed rate of homocitrate synthase is increased, due to the absence of lysine inhibition.

Identifier: FYPO:0008054
Parent terms: is a increased catalytic activity

Genes whose perturbation gives this phenotype (1):
- lys4 (homocitrate synthase): lys4-R288K (amino_acid_mutation, Not assayed or wild type, cell growth assay) PMID:20089861; lys4-Q364R (amino_acid_mutation, Not assayed or wild type, cell growth assay) PMID:20089861
